paracellular transport
Macaca mulatta, Gene Ontology annotations

The directed movement of substance through the space in between adjacent cells, rather than through the cells themselves.

Identifier: GO:0160184
Parent terms: is a transport
Aspect: biological process
Evidence codes: IBA biological aspect of ancestor; IEA electronic annotation

Genes annotated directly (7):
- F6Z8S4: involved in, IBA; IEA
- CLDN4 (claudin 4): involved in, IBA
- CLDN8 (claudin 8): involved in, IBA
- CLDN10 (claudin 10): involved in, IBA
- CLDN15 (claudin 15): involved in, IBA; IEA
- CLDN19 (claudin 19): involved in, IBA; IEA
- CLDN16 (claudin 16): involved in, IEA; IBA
